Organism: Homo sapiens
Source: miEAA, NPInter mature

microRNAs (95):
- hsa-miR-106a-3p
- hsa-miR-106b-3p
- hsa-miR-1182
- hsa-miR-1183
- hsa-miR-122-3p
- hsa-miR-1236-3p
- hsa-miR-1257
- hsa-miR-1262
- hsa-miR-128-3p
- hsa-miR-1288-3p
- hsa-miR-1299
- hsa-miR-1302
- hsa-miR-130a-3p
- hsa-miR-130b-3p
- hsa-miR-1321
- hsa-miR-1324
- hsa-miR-148a-3p
- hsa-miR-148b-3p
- hsa-miR-149-3p
- hsa-miR-152-3p
- hsa-miR-15a-3p
- hsa-miR-15b-3p
- hsa-miR-16-1-3p
- hsa-miR-17-3p
- hsa-miR-185-3p
- hsa-miR-187-3p
- hsa-miR-1915-3p
- hsa-miR-195-3p
- hsa-miR-20a-3p
- hsa-miR-20b-3p
- hsa-miR-212-3p
- hsa-miR-22-3p
- hsa-miR-221-3p
- hsa-miR-222-3p
- hsa-miR-23a-3p
- hsa-miR-23b-3p
- hsa-miR-23c
- hsa-miR-27a-3p
- hsa-miR-27b-3p
- hsa-miR-296-3p
- hsa-miR-301a-3p
- hsa-miR-301b-3p
- hsa-miR-31-3p
- hsa-miR-3116
- hsa-miR-3117-3p
- hsa-miR-3119
- hsa-miR-3135a
- hsa-miR-3150a-3p
- hsa-miR-3154
- hsa-miR-3160-3p
- hsa-miR-3173-3p
- hsa-miR-3175
- hsa-miR-3179
- hsa-miR-3185
- hsa-miR-3199
- hsa-miR-33b-3p
- hsa-miR-342-3p
- hsa-miR-423-3p
- hsa-miR-424-3p
- hsa-miR-4253
- hsa-miR-4254
- hsa-miR-4265
- hsa-miR-4266
- hsa-miR-4267
- hsa-miR-4290
- hsa-miR-4295
- hsa-miR-4298
- hsa-miR-4300
- hsa-miR-4306
- hsa-miR-4322
- hsa-miR-454-3p
- hsa-miR-497-3p
- hsa-miR-504-5p
- hsa-miR-509-3-5p
- hsa-miR-509-3p
- hsa-miR-515-3p
- hsa-miR-519d-3p
- hsa-miR-519e-3p
- hsa-miR-526b-3p
- hsa-miR-541-3p
- hsa-miR-548v
- hsa-miR-550a-5p
- hsa-miR-557
- hsa-miR-579-3p
- hsa-miR-582-3p
- hsa-miR-589-3p
- hsa-miR-644a
- hsa-miR-647
- hsa-miR-650
- hsa-miR-654-3p
- hsa-miR-6838-5p
- hsa-miR-875-3p
- hsa-miR-920
- hsa-miR-93-3p
- hsa-miR-939-5p

microRNA set: SESN2
